Disease: Hypertensive heart disease
Species: Homo sapiens
Database: DisGeNET, all sources
UMLS: C0152105
Class: Disease or Syndrome

Score 0.1 to 0.3 (1):
NPPB

Score below 0.1, mostly text-mined (31):
ACE, AGT, AGTR1, MMP2, NPR1, ADRA1A, ATM, CTF1, CYP11B2, DPP4, NR3C2, MMP9, OGN, PPARA, REN, SLC8A1, TIMP2, BCL10, SOCS3, SLC33A1, CAPN9, FGF21, ITGB1BP2, GDE1, FENDRR,
MIR155, MIR19B1, MIR25, CARMN, PGR-AS1, MHRT
